Organism: Canis lupus familiaris
Source: Gene Ontology annotations
Aspect: biological process
Evidence codes: IBA biological aspect of ancestor; IDA direct assay; IEA electronic annotation

Genes annotated directly (4):
- AP4M1 (adaptor related protein complex 4 subunit mu 1): involved in, IDA PMID:11802162; IBA; IEA
- HAP1 (huntingtin associated protein 1): involved in, IBA; IEA
- TRAK1 (trafficking kinesin protein 1): involved in, IBA; IEA
- TRAK2 (trafficking kinesin protein 2): involved in, IBA; IEA

Genes annotated directly: involved in, IEA (10):
AP4B1, CACNG3, HPS4, LOC119881676, SEC61G, SORL1, SRPRA, TOMM20, TOMM20L, VPS51

Further genes annotated to more specific terms (131):
Canis lupus familiaris (dog) Metazoan signal recognition particle RNA (ENSCAFG00040018826.1, ENSCAFG00845029416.1), ZDHHC6, A0A8I3NZ58, ZDHHC7, MON2, Canis lupus familiaris (dog) Metazoan signal recognition particle RNA (ENSCAFG00000049651.2, ENSCAFG00030000723.1, ENSCAFG00040007484.1, ENSCAFG00845000305.1), SEC63, SNX16, SRP14, RTP4, Canis lupus familiaris (dog) Metazoan signal recognition particle RNA (ENSCAFG00000055364.1, ENSCAFG00030000284.1, ENSCAFG00040002834.1, ENSCAFG00845002520.1), UBL4A, NACAD, Canis lupus familiaris (dog) Metazoan signal recognition particle RNA (ENSCAFG00040017988.1, ENSCAFG00845027990.1), ZFAND2B, A0A8I3PRP2, SEC61B, VPS13C, SRP54, AP3D1, SEC61A1, LOC102155595, Canis lupus familiaris (dog) Metazoan signal recognition particle RNA (ENSCAFG00000042252.2, ENSCAFG00030010340.1, ENSCAFG00040007228.1, ENSCAFG00845023427.1), A0A8I3N6T2, Canis lupus familiaris (dog) Metazoan signal recognition particle RNA (ENSCAFG00000042237.2, ENSCAFG00040017067.1, ENSCAFG00845006614.1),
A0A8I3PEA7, SPCS2, Canis lupus familiaris (dog) Metazoan signal recognition particle RNA (ENSCAFG00000042196.2, ENSCAFG00030020076.1, ENSCAFG00040019631.1, ENSCAFG00845026798.1), HGS, ANKRD13C, SEC61A2, CHMP4A, A0A8I3NW09, ZDHHC19, Canis lupus familiaris (dog) Metazoan signal recognition particle RNA (ENSCAFG00000045780.2, ENSCAFG00040011603.1, ENSCAFG00845017566.1), MON1A, SCARB2, ZFAND2A, PXK, LOC102151683, RTP3, ZFAND6, A0A8I3P8V9, ZDHHC14, Canis lupus familiaris (dog) Metazoan signal recognition particle RNA (ENSCAFG00000049202.2, ENSCAFG00030012750.1, ENSCAFG00040023163.1, ENSCAFG00845030746.1), AQP11, RTP5, SPCS3, SRP72, ZDHHC23,
A0A8I3Q8C5, VPS37C, ZDHHC20, GID4, ZDHHC1, PEX6, RTP1, Canis lupus familiaris (dog) Metazoan signal recognition particle RNA (ENSCAFG00000042153.2, ENSCAFG00845027846.1), A0A8I3RQW3, Canis lupus familiaris (dog) Metazoan signal recognition particle RNA (ENSCAFG00000042920.2, ENSCAFG00030013681.1, ENSCAFG00040013118.1, ENSCAFG00845027805.1), VPS53, Canis lupus familiaris (dog) Metazoan signal recognition particle RNA (ENSCAFG00000042373.2, ENSCAFG00030001011.1, ENSCAFG00845017372.1), A0A8I3PB37, VPS37D, SGTB, ZDHHC18, VPS8, YIF1B, ARL6IP1, SGTA, RABGGTB, HERPUD1, Canis lupus familiaris (dog) Metazoan signal recognition particle RNA (ENSCAFG00000047230.2, ENSCAFG00030014736.1, ENSCAFG00040017318.1, ENSCAFG00845017955.1), NACA, SRP9,
VPS41, SRPRB, EXOC4, ZFYVE16, M6PR, A0A8I3QGS6, NBR1, VPS54, SEC62, RN7SL1, GOLPH3L, PEX1, GGA3, Canis lupus familiaris (dog) Metazoan signal recognition particle RNA (ENSCAFG00000041444.2, ENSCAFG00030013957.1, ENSCAFG00040017535.1, ENSCAFG00845028701.1), Canis lupus familiaris (dog) Metazoan signal recognition particle RNA (ENSCAFG00000048994.2, ENSCAFG00030002007.1, ENSCAFG00040003592.1, ENSCAFG00845004844.1), LAMP2, SSR3, VPS4A, SMURF1, RAB3IP, CLU, VPS13A, Canis lupus familiaris (dog) Metazoan signal recognition particle RNA (ENSCAFG00000042820.2, ENSCAFG00030012587.1, ENSCAFG00040019941.1, ENSCAFG00845030461.1), VPS37A, PIK3R4,
GET4, Canis lupus familiaris (dog) Metazoan signal recognition particle RNA (ENSCAFG00000045185.2, ENSCAFG00845007298.1), BAG6, PEX19, HSPA5, ZDHHC12, ZDHHC24, VPS37B, SRP68, EDEM1, ZDHHC9, GOLGA7B, ZDHHC3, A0A8I3RV54, LONP2, CHML, MON1B, TRAM1, NEDD4, TRAM1L1, MICALL1, ZDHHC4, Canis lupus familiaris (dog) Metazoan signal recognition particle RNA (ENSCAFG00000041229.2, ENSCAFG00040022706.1, ENSCAFG00845019535.1), ZDHHC2, ZDHHC21,
SRP19, SPCS1, GOLGA7, TRAM2, GNPTAB, Canis lupus familiaris (dog) Metazoan signal recognition particle RNA (ENSCAFG00030016144.1, ENSCAFG00845027950.1)

GO term: protein targeting
The process of targeting specific proteins to particular regions of the cell, typically membrane-bounded subcellular organelles. Usually requires an organelle specific protein sequence motif.
Identifier: GO:0006605
Parent terms: is a establishment of protein localization
Child terms with annotated genes: protein targeting to membrane (94); protein targeting to vacuole (32); protein targeting to peroxisome (5); protein targeting to ER (63); protein targeting to Golgi apparatus (1)
